Organism: Macaca mulatta
Source: Gene Ontology annotations
Aspect: biological process
Evidence codes: IBA biological aspect of ancestor; IEA electronic annotation

Genes annotated directly (5):
- ATP6V0A1 (ATPase H+ transporting V0 subunit a1): involved in, IBA; IEA
- ATP6V1G1 (ATPase H+ transporting V1 subunit G1): involved in, IBA; IEA
- ATP6V1G2 (ATPase H+ transporting V1 subunit G2): involved in, IEA; IBA
- ATP6V1G3 (ATPase H+ transporting V1 subunit G3): involved in, IBA
- ATP6V1H (ATPase H+ transporting V1 subunit H): involved in, IBA

Genes annotated directly: involved in, IEA (8):
ATP6AP1 ATP6AP2 ATP6V0A4 ATP6V0D1 ATP6V1B1 ATP6V1B2 ATP6V1C1 ATP6V1D

GO term: synaptic vesicle lumen acidification
The acidification of the synaptic vesicle lumen via transport of protons into the vesicle. The resulting electrochemical gradient powers neurotransmitter loading.
Identifier: GO:0097401
Synonyms: synaptic vesicle lumen pH reduction; synaptic vesicle proton loading
Parent terms: is a establishment of localization in cell; is a neuron cellular homeostasis; is a proton transmembrane transport; part of synaptic vesicle maturation; part of synaptic vesicle cycle
